Murine minute virus strain MVM prototype: curated Gene Ontology annotations
Source: UniProt-GOA
Evidence codes: EXP inferred from experiment; IDA direct assay; IPI physical interaction; ISS sequence or structural similarity

exit of virus from host cell nucleus through nuclear pore (biological process, GO:0039675)
- NS2 (Non-structural protein NS2): involved in, IDA PMID:12239307

rolling hairpin viral DNA replication (biological process, GO:0039685)
- NS1 (Initiator protein NS1): involved in, IDA PMID:12050365; involved in, IDA PMID:8106366

symbiont-mediated perturbation of host transcription (biological process, GO:0052026)
- NS1: involved in, IDA PMID:7636987; involved in, IDA PMID:7799962

ATP hydrolysis activity (molecular function, GO:0016887)
- NS1: enables, EXP PMID:1833878; enables, EXP PMID:12050365

endonuclease activity (molecular function, GO:0004519)
- NS1: enables, IDA PMID:9349487

helicase activity (molecular function, GO:0004386)
- NS1: enables, IDA PMID:1833878

protein binding (molecular function, GO:0005515)
- NS2: enables, IPI with UniProtKB:Q6P5F9 PMID:10438867; enables, IPI with UniProtKB:Q80U96 PMID:10438867
- NS1: enables, IPI with UniProtKB:P97801 (occurs in Cajal body) PMID:11907229

host cell nucleus (cellular component, GO:0042025)
- NS1: located in, ISS
